# ZSCAN5DP

Organism: Homo sapiens
Source: miEAA, TransmiR Transcription factors precursor

microRNAs (6):
hsa-mir-4669, hsa-mir-12136, hsa-mir-3648-2, hsa-mir-4786, hsa-mir-10396a, hsa-mir-3192
